GO term: MAP kinase tyrosine phosphatase activity
Species: Homo sapiens
Database: Gene Ontology annotations
Description: Catalysis of the reaction: MAP kinase tyrosine phosphate + H2O = MAP kinase tyrosine + phosphate.
Identifier: GO:0033550
Synonyms: tyrosine-specific MAP kinase phosphatase activity
Parent terms: is a protein tyrosine phosphatase activity; is a MAP kinase phosphatase activity
Aspect: molecular function
Evidence codes: IBA biological aspect of ancestor

Genes annotated directly: enables, IBA (6):
- DUSP8 (dual specificity phosphatase 8)
- DUSP10 (dual specificity phosphatase 10)
- DUSP7 (dual specificity phosphatase 7)
- DUSP6 (dual specificity phosphatase 6)
- DUSP9 (dual specificity phosphatase 9)
- DUSP16 (dual specificity phosphatase 16)
